# Additional findings_Paediatric (part 2 of 4)

Organism: Homo sapiens
Source: PanelApp Australia gene panels (green: diagnostic grade; amber: borderline; red: low evidence)

This panel is for use by the Acute Care Genomics flagship, Additional Findings sub-study. It is based on the newborn screening list devised by the BabySeq project (PMID: 28079900): Category A genes have been annotated Green: high penetrance childhood onset disorders, definitive evidence for gene-disease association Category B genes have been annotated Amber: moderate penetrance/evidence, but actionable in childhood Category C genes have been annotated Red: limited gene-disease association. These genes are not analysed. The panel also incorporates the Paediatric Additional Findings Treatable and Untreatable panels developed by Melbourne Genomic Health Alliance for the BabyBeyond project (PMID: 31974413), and the panel used by the NC Nexus study (PMID:30851990).

Genes on the panel, continued:
- CYP27A1: green, (biallelic; Cerebrotendinous xanthomatosis)
- CYP27B1: green, (biallelic; Vitamin D-dependent rickets, type I)
- CYP4F22: green, (biallelic; Ichthyosis, congenital, autosomal recessive)
- CYP7A1 (cytochrome P450 family 7 subfamily A member 1): red, (biallelic; Hypercholesterolemia due to cholesterol 7alpha-hydroxylase deficiency)
- CYP7B1: red, (biallelic; Cholestasis, severe)
- D2HGDH: green, (biallelic; D-2-hydroxyglutaric aciduria)
- DAG1: red, (biallelic; Muscular dystrophy-dystroglycanopathy (limb-girdle), type C, 9)
- DAPK3: red, (monoallelic; Congenital heart disease)
- DBH: red, (biallelic; Dopamine beta-hydroxylase deficiency)
- DBT: green, (biallelic; Maple syrup urine disease)
- DCLRE1C: green, (biallelic; Severe combined immunodeficiency, Athabascan type)
- DCTN1: red, (monoallelic; Amyotrophic lateral sclerosis)
- DCX: green, (x-linked; Lissencephaly, X-linked, MIM# 300067)
- DDB2: green, (biallelic; Xeroderma pigmentosum)
- DDC: green, (biallelic; Aromatic L-amino acid decarboxylase deficiency)
- DDHD1: red, (biallelic; Spastic paraplegia)
- DDOST: red, (biallelic; Congenital disorder of glycosylation, type Ir)
- DDR2: red, (biallelic; Spondylometaepiphyseal dysplasia, short limb-hand type)
- DECR1: red, (biallelic; 2,4-Dienoyl-CoA reductase deficiency)
- DES: amber, (monoallelic; Cardiomyopathy, dilated; Myopathy, myofibrillar)
- DGKE: red, (biallelic; Haemolytic uraemic syndrome, atypical)
- DGUOK: green, (biallelic; Mitochondrial DNA depletion syndrome)
- DHCR24: red, (biallelic; Desmosterolosis)
- DHCR7: green, (biallelic; Smith-Lemli-Opitz syndrome)
- DIABLO: red, (monoallelic; Deafness, autosomal dominant)
- DIAPH1: green, (monoallelic; Deafness, autosomal dominant 1, with or without thrombocytopenia MIM#124900)
- DKC1: amber, (x-linked; Dyskeratosis congenita)
- DLC1: red, (monoallelic; Congenital heart disease)
- DLD: green, (biallelic; Maple syrup urine disease, type III)
- DLL3: green, (biallelic; Spondylocostal dysostosis, autosomal recessive, 1)
- DMD: amber, (x-linked; Becker muscular dystrophy; Duchenne muscular dystrophy)
- DMP1: green, (biallelic; Hypophosphatemic rickets, AR)
- DMPK: green, (monoallelic; Myotonic dystrophy 1)
- DMXL2: green, (biallelic; Developmental and epileptic encephalopathy 81, MIM#618663)
- DNAAF1: green, (biallelic; Primary ciliary dyskinesia)
- DNAAF11: green, (biallelic; Primary ciliary dyskinesia)
- DNAAF19: red, (biallelic; Primary ciliary dyskinesia)
- DNAAF2: red, (biallelic; Primary ciliary dyskinesia)
- DNAAF3: red, (biallelic; Primary ciliary dyskinesia)
- DNAAF5: red, (biallelic; Primary ciliary dyskinesia)
- DNAH11: green, (biallelic; Primary ciliary dyskinesia)
- DNAH5: green, (biallelic; Primary ciliary dyskinesia)
- DNAI1: green, (biallelic; Primary ciliary dyskinesia)
- DNAI2: red, (biallelic; Primary ciliary dyskinesia)
- DNAJB6: green, (monoallelic; Muscular dystrophy, limb girdle)
- DNAJC19 (DnaJ heat shock protein family (Hsp40) member C19): red, (biallelic; 3-methylglutaconic aciduria, type V)
- DNAJC5: red, (monoallelic; Neuronal ceroid lipofuscinosis, adult-onset)
- DNAL1: red, (biallelic; Primary ciliary dyskinesia)
- DNM2: green, (monoallelic; Myopathy, centronuclear; Charcot-Marie-Tooth disease, axonal, type 2M)
- DNMT3B: green, (biallelic; Immunodeficiency-centromeric instability-facial anomalies syndrome 1)
- DOCK8: green, (biallelic; Hyper-IgE syndrome)
- DOK7: green, (biallelic; Congenital myasthenic syndrome)
- DOLK: green, (biallelic; DK1-CDG, MONDO:0012556; Congenital disorder of glycosylation, type Im, MIM# 610768) PMID:17273964 PMID:22242004
- DPAGT1 (dolichyl-phosphate N-acetylglucosaminephosphotransferase 1): green, (biallelic; Congenital disorder of glycosylation, type Ij)
- DPM1: red, (biallelic; Congenital disorder of glycosylation, type Ie)
- DPP6 (dipeptidyl peptidase like 6): red, (monoallelic; Ventricular fibrillation, paroxysmal familial, 2)
- DPYD (dihydropyrimidine dehydrogenase): red, (biallelic; Dihydropyrimidine dehydrogenase deficiency)
- DSC2: amber, (monoallelic; Arrhythmogenic right ventricular cardiomyopathy)
- DSG2: amber, (monoallelic; Arrhythmogenic right ventricular cardiomyopathy)
- DSP: amber, (monoallelic; Arrhythmogenic right ventricular dysplasia/cardiomyopathy; Epidermolysis bullosa, lethal acantholytic)
- DTHD1: red, (monoallelic; Leber congenital amaurosis with myopathy)
- DTNA: red, (monoallelic; Left ventricular noncompaction 1)
- DTNBP1: red, (biallelic; Hermansky-Pudlak syndrome 7)
- DUOX2: green, (biallelic; Thyroid dyshormonogenesis)
- DUOXA2: green, (biallelic; Thyroid dyshormonogenesis 5, MIM# 274900)
- DYSF: green, (biallelic; Miyoshi muscular dystrophy 1; Muscular dystrophy, limb-girdle, type 2B)
- ECE1 (endothelin converting enzyme 1): red, (monoallelic; Hirschsprung disease)
- EDA: green, (x-linked; Ectodermal dysplasia, hypohidrotic)
- EDAR (ectodysplasin A receptor): green, (biallelic; Ectodermal dysplasia, hypohidrotic)
- EDARADD: green, (monoallelic; Ectodermal dysplasia, hypohidrotic)
- EDN3: green, (biallelic; Waardenburg syndrome)
- EDNRB: green, (both monoallelic and biallelic; Waardenburg syndrome, type 4A, MIM# 277580)
- EFEMP2 (EGF-like fibulin extracellular matrix protein 2): red, (biallelic; Cutis laxa, autosomal recessive, type IB)
- EFHC1: red, (monoallelic; {Epilepsy, juvenile absence, susceptibility to, 1}, 607631; {Myoclonic epilepsy, juvenile, susceptibility to, 1}, 254770) PMID:31056551 PMID:28370826
- EFTUD2 (elongation factor Tu GTP binding domain containing 2): green, (monoallelic; Mandibulofacial dysostosis with microcephaly)
- EGR2 (early growth response 2): green, (monoallelic; Charcot-Marie-Tooth disease)
- EIF2AK3: green, (biallelic; Wolcott-Rallison syndrome)
- EIF2B1 (eukaryotic translation initiation factor 2B subunit alpha): red, (biallelic; Leukoencephalopathy with vanishing white matter)
- ELANE: green, (monoallelic; Neutropenia, congenital)
- ELN: green, (monoallelic; Supravalvar aortic stenosis)
- ELP1: green, (biallelic; Dysautonomia, familial)
- EMD: green, (x-linked; Muscular dystrophy, Emery-Dreifuss)
- ENG: green, (monoallelic; Telangiectasia, hereditary hemorrhagic, type 1)
- ENPP1: green, (biallelic; Arterial calcification, generalized, of infancy, 1)
- EPB42 (erythrocyte membrane protein band 4.2): red, (monoallelic; Spherocytosis)
- EPCAM: red, (monoallelic; Lynch syndrome)
- EPHX1: red, (biallelic; Hypercholanemia, familial)
- EPM2A: green, (biallelic; Epilepsy, progressive myoclonic 2A (Lafora))
- EPS8: green, (biallelic; deafness MIM#600205)
- EPS8L2: green, (biallelic; Deafness, MIM#617637)
- ERBB3: red, (biallelic; Lethal congenital contractural syndrome 2)
- ERCC1: red, (biallelic; Xeroderma pigmentosum)
- ERCC2: green, (biallelic; Xeroderma pigmentosum)
- ERCC3: red, (biallelic; Xeroderma pigmentosum)
- ERCC4: red, (biallelic; Xeroderma pigmentosum)
- ERCC5: green, (biallelic; Xeroderma pigmentosum)
- ERCC6 (ERCC excision repair 6, chromatin remodeling factor): green, (biallelic; Cockayne syndrome)
- ERCC8: green, (biallelic; Cockayne syndrome)
- ESCO2: green, (biallelic; Roberts syndrome)
- ESPN: green, (biallelic; Deafness, autosomal recessive 36, MIM# 609006) PMID:15286153 PMID:18973245
- ESRRB (estrogen related receptor beta): green, (biallelic; Hearing loss)
- ETFA: green, (biallelic; Glutaric acidemia IIA)
- ETFB: green, (biallelic; Glutaric acidemia IIB)
- ETFDH: green, (biallelic; Glutaric acidemia IIC)
- ETHE1 (ETHE1 persulfide dioxygenase): green, (biallelic; Ethylmalonic encephalopathy)
- EVC: green, (biallelic; Ellis-van Creveld syndrome)
- EVC2 (EvC ciliary complex subunit 2): green, (biallelic; Ellis-van Creveld syndrome)
- EXT1: green, (monoallelic; Exostoses, multiple, type 1)
- EXT2 (exostosin glycosyltransferase 2): green, (monoallelic; Exostoses, multiple, type 2)
- EYA1: green, (monoallelic; Branchiootorenal syndrome)
- EYA4: green, (monoallelic; Deafness, autosomal dominant)
- EZH2: green, (monoallelic; Weaver syndrome 2)
- F10: green, (biallelic; Factor X deficiency, MIM#	227600)
- F11: green, (biallelic; Factor XI deficiency)
- F13A1: green, (biallelic; Factor XIIIA deficiency, MIM#	613225)
- F13B: red, (biallelic; Factor XIIIB deficiency MIM# 613235)
- F2: green, (biallelic; Prothrombin deficiency)
- F5 (coagulation factor V): green, (both monoallelic and biallelic; Factor V deficiency MIM# 227400; Thrombophilia due to activated protein C resistance MIM# 188055)
- F7: green, (biallelic; Factor VII deficiency MIM# 227500)
- F8: green, (x-linked; Hemophilia A)
- F9: green, (x-linked; Hemophilia B)
- FAAH2: red, (x-linked; Autism spectrum disorder)
- FAH: green, (biallelic; Tyrosinemia, type I)
- FAM111B: red, (monoallelic; Hereditary fibrosing poikiloderma with tendon contracture, myopathy, and pulmonary fibrosis)
- FAM161A: green, (biallelic; Retinal dystrophy)
- FAM20C: green, (biallelic; Osteosclerotic bone dysplasia)
- FANCA: green, (biallelic; Fanconi anaemia)
- FANCB (FA complementation group B): green, (x-linked; Fanconi anaemia)
- FANCC: green, (biallelic; Fanconi anaemia)
- FANCD2: green, (biallelic; Fanconi anaemia)
- FANCE: red, (biallelic; Fanconi anaemia)
- FANCF: red, (biallelic; Fanconi anaemia)
- FANCG: green, (biallelic; Fanconi anaemia)
- FANCI: green, (biallelic; Fanconi anaemia)
- FANCL (FA complementation group L): red, (biallelic; Fanconi anaemia)
- FANCM: red, (biallelic; Fanconi anaemia)
- FBLN5: red, (monoallelic; Cutis laxa; Age-related macular degeneration)
- FBN1: green, (monoallelic; Marfan's syndrome; Weill-Marchesani syndrome 2, dominant)
- FBN2: green, (monoallelic; Contractural arachnodactyly, congenital MIM#121050) PMID:33571691
- FBP1: green, (biallelic; Fructose-1,6-bisphosphatase deficiency MIM# 229700)
- FGA: green, (biallelic; Afibrinogenaemia)
- FGB (fibrinogen beta chain): green, (biallelic; Afibrinogenaemia)
- FGD1: green, (x-linked; Aarskog-Scott syndrome)
- FGD4: green, (biallelic; Charcot-Marie-Tooth disease)
- FGF3: green, (biallelic; Deafness, congenital with inner ear agenesis, microtia, and microdontia)
- FGFR1: green, (monoallelic; Kallmann syndrome)
- FGFR2: green, (monoallelic; Beare-Stevenson cutis gyrata syndrome; Crouzon syndrome)
- FGFR3: green, (monoallelic; Crouzon syndrome with acanthosis nigricans; Achondroplasia)
- FGG: green, (biallelic; Afibrinogenaemia)
- FH: green, (biallelic; Fumurase deficiency MIM# 606812)
- FHL1: red, (x-linked; Myofibrillar myopathy; Emery-Dreifuss muscular dystrophy)
- FHL2: red, (monoallelic; Cardiomyopathy, hypertrophic)
- FKBPL: red, (monoallelic; Infertility)
- FKRP: green, (biallelic; Muscle-eye-brain disease; Muscular dystrophy, limb girdle 2I)
- FKTN (fukutin): green, (biallelic; Congenital muscular dystrophy-dystroglycanopathy with brain and eye anomalies; Muscular dystrophy, Fukuyama)
- FLCN: green, (monoallelic; Birt-Hogg-Dube syndrome)
- FLG: red, (monoallelic; Ichthyosis vulgaris)
- FLNA: green, (x-linked; Otopalatodigital spectrum disorder)
- FLNC: red, (monoallelic; Myofibrillar myopathy)
- FMO3: red, (biallelic; Trimethylaminuria)
- FOXC1: green, (monoallelic; Axenfeld-Rieger syndrome)
- FOXC2: green, (monoallelic; Lymphoedema, primary)
- FOXE1: red, (biallelic; Bamforth-Lazarus syndrome)
- FOXF1: green, (monoallelic; Alveolar capillary dysplasia with misalignment of pulmonary veins)
- FOXF2: red, (monoallelic; Disorders of sex development with cleft palate)
- FOXH1: red, (monoallelic; Congenital heart defects)
- FOXI1: green, (biallelic; sensorineural deafness and distal renal tubular acidosis)
- FOXN1: red, (biallelic; Congenital alopecia with T-cell immunodeficiency)
- FOXP3: green, (x-linked; IPEX syndrome)
- FRAS1 (Fraser extracellular matrix complex subunit 1): green, (biallelic; Fraser syndrome)
- FREM1: red, (biallelic; Manitoba oculotrichoanal syndrome)
- FREM2: red, (biallelic; Fraser syndrome)
- FSCN2: red, (monoallelic; Retinitis pigmentosa)
- FTCD (formimidoyltransferase cyclodeaminase): red, (biallelic; Glutamate formiminotransferase deficiency)
- FTL: green, (monoallelic; Neuroferritinopathy)
- FUCA1: green, (biallelic; Fucosidosis)
- FXN: green, (biallelic; Friedreich ataxia)
- G6PC1: green, (biallelic; Glycogen storage disease Ia)
- G6PC3: green, (biallelic; Neutropaenia, congenital)
- G6PD: green, (x-linked; Glucose-6-phosphate dehydrogenase deficiency)
- GAA: green, (biallelic; Glycogen storage disease II)
- GABRA1: red, (monoallelic; Epilepsy, idiopathic generalised)
- GABRG2 (gamma-aminobutyric acid type A receptor subunit gamma2): amber, (monoallelic; Epilepsy, generalized, with febrile seizures plus, type 3 MIM# 607681; Epileptic encephalopathy, early infantile, 74 MIM# 618396) PMID:27864268
- GALC: green, (biallelic; Krabbe disease)
- GALK1: green, (biallelic; Galactokinase deficiency with cataracts)
- GALNS: green, (biallelic; Mucopolysaccharidosis IVA)
- GALT: green, (biallelic; Galactosaemia)
- GAN: green, (biallelic; Giant axonal neuropathy)
- GATA1: red, (x-linked; Porphyria, congenital erythropoietic; Dyserythropoietic anemia with thrombocytopenia)
- GATA2: green, (monoallelic; Immunodeficiency 21 MIM#  614172; Emberger syndrome MIM# 614038)
- GATA3: green, (monoallelic; Hypoparathyroidism, sensorineural deafness, and renal dysplasia, MIM# 146255)
- GATA4: green, (monoallelic; Congenital heart defects)
- GATA5: red, (monoallelic; Familial atrial fibrillation)
- GATA6: red, (monoallelic; Atrial fibrillation)
- GATAD1: red, (biallelic; Cardiomyopathy, dilated, 2B)
- GBA1: green, (biallelic; Gaucher disease 1)
- GBE1: red, (biallelic; Polyglucosan body disease, adult form; Glycogen storage disease IV)
- GCDH: green, (biallelic; Glutaricaciduria, type I)
- GCH1: amber, (monoallelic; Dystonia, dopa-responsive)
- GCK: green, (monoallelic; Hyperinsulinemic hypoglycemia, familial)
- GCLC: red, (biallelic; Hemolytic anemia due to gamma-glutamylcysteine synthetase deficiency)
- GCSH: red, (biallelic; Glycine encephalopathy)
- GDAP1: green, (biallelic; Charcot-Marie-Tooth disease)
- GDF1: red, (monoallelic; Congenital heart defects)
- GDNF: red, (monoallelic; Hirschsprung disease; Central hypoventilation syndrome)
- GFAP: green, (monoallelic; Alexander disease)
- GFER: red, (biallelic; Myopathy, mitochondrial progressive, with congenital cataract, hearing loss, and developmental delay)
- GFM1: green, (biallelic; Combined oxidative phosphorylation deficiency 1)
- GFPT1: green, (biallelic; Congenital myasthenic syndrome, limb-girdle)
- GGCX: green, (biallelic; Vitamin K-dependent clotting factors, combined deficiency of, 1 MIM# 277450)
- GIPC3: green, (biallelic; Hearing loss)
- GJA1: green, (monoallelic; Oculodentodigital dysplasia)
- GJA5: amber, (monoallelic; Atrial fibrillation)
- GJB1: green, (x-linked; Charcot-Marie-Tooth neuropathy)
- GJB2: green, (monoallelic; Deafness; Deafness and palmoplantar keratoderma)
- GJC2: green, (biallelic; Pelizaeus-Merzbacher-like disease)
- GLA: green, (x-linked; Fabry disease)
- GLB1: green, (biallelic; Gangliosidosis GM1)
- GLDC: green, (biallelic; Glycine encephalopathy)
- GLE1: red, (biallelic; Lethal arthrogryposis with anterior horn cell disease)
- GLI2 (GLI family zinc finger 2): red, (monoallelic; Holoprosencephaly-9)
- GLI3: green, (monoallelic; Greig cephalopolysyndactyly syndrome)
- GLIS3: red, (biallelic; Diabetes mellitus, neonatal, with congenital hypothyroidism)
- GLRA1: green, (monoallelic; Hyperekplexia, hereditary 1, autosomal dominant or recessive)
- GLRB (glycine receptor beta): red, (biallelic; Hyperekplexia 2, autosomal recessive)
- GLUD1: green, (monoallelic; Hyperinsulinism)
- GLUL: red, (biallelic; Congenital brain dysgenesis due to glutamine synthetase deficiency)
- GMPPA: red, (biallelic; Congenital disorder of glycosylation)
- GNAS: green, (unknown; Pseudopseudohypoparathyroidism; Pseudohypoparathyroidism)
- GNE: green, (biallelic; Inclusion body myopathy)
- GNPTAB: green, (biallelic; Mucolipidosis II)
- GNPTG: green, (biallelic; Mucolipidosis III gamma)
- GNS: green, (biallelic; Mucopolysaccharidosis IIId)
- GPC3: green, (x-linked; Simpson-Golabi-Behmel syndrome)
- GPC4: red, (x-linked; Simpson-Golabi-Behmel syndrome)
- GPC6: red, (biallelic; Omodysplasia)
- GPD1L: amber, (monoallelic; Brugada syndrome)
- GPHN: red, (biallelic; Hyperekplexia)
- GPR143: green, (x-linked; Ocular albinism, type I)
- GPSM2: green, (biallelic; Chudley-McCullough syndrome)
- GPX1: red, (biallelic; Hemolytic anemia due to glutathione peroxidase deficiency)
- GRHL2: green, (monoallelic; Autosomal dominant hearing loss, MIM# 608641)
- GRHPR: green, (biallelic; Hyperoxaluria, primary, type II)
- GRIN2A: red, (monoallelic; Epilepsy with neurodevelopmental defects)
- GRXCR1: green, (biallelic; Deafness, autosomal recessive 25, MIM#	613285) PMID:20137778 PMID:25802247
- GSDME: green, (monoallelic; Hearing loss)
- GSS: green, (biallelic; Glutathione synthetase deficiency)
- GTF2H5 (general transcription factor IIH subunit 5): red, (biallelic; Trichothiodystrophy)
- GUCY2C: red, (biallelic; Meconium ileus)
- GUSB: green, (biallelic; Mucopolysaccharidosis VII)
- GYG1: red, (biallelic; Glycogen storage disease XV)
- GYS2: green, (biallelic; Glycogen storage disease 0)
- H19: red, (unknown; Beckwith-Wiedemann Syndrome)
- HADH: green, (biallelic; Hyperinsulinemic hypoglycemia, familial, 4)
- HADHA (hydroxyacyl-CoA dehydrogenase trifunctional multienzyme complex subunit alpha): green, (biallelic; Mitochondrial trifunctional protein deficiency)
- HADHB: green, (biallelic; Mitochondrial trifunctional protein deficiency)
- HAMP: red, (biallelic; Haemochromatosis)
- HARS1: red, (biallelic; Usher syndrome type 3B)
- HARS2: green, (biallelic; Perrault syndrome; autosomal recessive sensorineural hearing loss)
- HAS2: red, (monoallelic; Congenital heart disease)
- HBA1: green, (biallelic; Thalassaemia alpha)
- HBA2: green, (biallelic; Thalassemia, alpha)
- HBB: green, (biallelic; Beta-thalassemia)
- HCCS: red, (x-linked; Microphthalmia)
- HCN4: red, (monoallelic; Brugada syndrome)
- HDAC8: green, (x-linked; Cornelia de Lange syndrome-like features, ocular hypertelorism & large fontanelle)
- HERC2: red, (biallelic; Autism spectrum disorder)
- HESX1: red, (biallelic; Pituitary hypoplasia)
- HEXA: green, (biallelic; Tay-Sachs disease)
- HEXB: green, (biallelic; Sandhoff disease, infantile, juvenile, and adult forms)
- HFE: red, (biallelic; Hemochromatosis)
- HGD: green, (biallelic; Alkaptonuria)
- HGF: green, (biallelic; Deafness, autosomal recessive)
- HGSNAT: green, (biallelic; Mucopolysaccharidosis IIIC)
- HIBCH: red, (biallelic; Neurodegeneration, progressive infantile)
- HINT1: green, (biallelic; Axonal neuropathy with neuromyotonia)
- HJV: red, (biallelic; Haemochromatosis)
- HK1: red, (biallelic; Hemolytic anemia due to hexokinase deficiency)
- HLCS: green, (biallelic; Holocarboxylase synthetase deficiency)
- HMBS (hydroxymethylbilane synthase): red, (monoallelic; Porphyria, acute intermittent)
- HMGCL: green, (biallelic; 3-hydroxy-3-methylglutaric aciduria)
- HNF1B (HNF1 homeobox B): red, (monoallelic; Renal cysts and diabetes syndrome)
- HNF4A: green, (monoallelic; Hypoglycaemia, hyperinsulinaemic)
- HOMER2: green, (monoallelic; Autosomal dominant non syndromic deafness)
- HOMEZ: red, (monoallelic; Congenital heart disease)
- HOXA1: red, (biallelic; Athabaskan brainstem dysgenesis syndrome)
- HPD: red, (biallelic; Tyrosinemia, type III)
- HPRT1: green, (x-linked; Lesch-Nyhan syndrome 1)
- HPS1: green, (biallelic; Hermansky-Pudlak syndrome 1)
- HPS3: green, (biallelic; Hermansky-Pudlak syndrome 3)
- HPS4: green, (biallelic; Hermansky-Pudlak syndrome 4)
- HPS5: green, (biallelic; Hermansky-Pudlak syndrome 5)
- HPS6: red, (biallelic; Hermansky-Pudlak syndrome 6)
- HRAS (HRas proto-oncogene, GTPase): green, (monoallelic; Costello syndrome)
- HSD17B10 (hydroxysteroid 17-beta dehydrogenase 10): green, (x-linked; 17-beta-hydroxysteroid dehydrogenase X deficiency)
- HSD17B3: green, (biallelic; Pseudohermaphroditism, male, with gynecomastia)
- HSD17B4: green, (biallelic; D-bifunctional protein deficiency)
- HSD3B2: green, (biallelic; Adrenal hyperplasia, congenital, due to 3-beta-hydroxysteroid dehydrogenase 2 deficiency MIM# 201810)
- HSD3B7: green, (biallelic; 3 beta-hydroxysteroid dehydrogenase deficiency)
- HSPB8: green, (monoallelic; Charcot-Marie-Tooth disease, axonal, type 2L)
- HSPG2: green, (biallelic; Schwartz-Jampel syndrome)
- HTRA1 (HtrA serine peptidase 1): green, (biallelic; CARASIL syndrome)
- HYCC1: green, (biallelic; Hypomyelination and congenital cataract)
- HYDIN: red, (biallelic; Primary ciliary dyskinesia)
- HYLS1 (HYLS1 centriolar and ciliogenesis associated): red, (biallelic; Hydrolethalus syndrome)
- IDS: green, (x-linked; Mucopolysaccharidosis II)
- IDUA: green, (biallelic; Mucopolysaccharidosis Ih)
- IFT122: red, (biallelic; Cranioectodermal dysplasia)
- IFT43: red, (biallelic; Cranioectodermal dysplasia)
- IFT80: red, (biallelic; Asphyxiating thoracic dystrophy 2)
- IGBP1: red, (x-linked; Agenesis of the corpus callosum - intellectual deficit - coloboma - micrognathia)
- IGF1: red, (biallelic; Insulin-like growth factor deficiency)
- IGHMBP2: green, (biallelic; Spinal muscular atrophy with respiratory distress)
- IGSF1: green, (x-linked; Central hypothyroidism and testicular enlargement)
- IKBKG: green, (x-linked; Incontinentia pigmenti 1)
- IL10RA: green, (biallelic; Inflammatory bowel disease)
- IL10RB: red, (biallelic; Inflammatory bowel disease)
- IL2RG: green, (x-linked; Severe combined immunodeficiency, X-linked)
- IL7R: green, (biallelic; Severe combined immunodeficiency, T-cell negative, B-cell/natural killer cell-positive type MIM#608971)
- ILDR1: green, (biallelic; Deafness, autosomal recessive)
- ILK: red, (monoallelic; Cardiomyopathy, dilated)
- INS (insulin): green, (monoallelic; Diabetes mellitus, permanent neonatal MIM# 618858Permanent neonatal diabetes mellitus-4 (PNDM4) is characterized by chronic hyperglycemia due to severe nonautoi)
- INSR (insulin receptor): green, (biallelic; Leprechaunism)
- INVS: green, (biallelic; Nephronophthisis 2)
- IQCB1: green, (biallelic; Senior-Loken syndrome 5)
- IRF6: green, (monoallelic; van der Woude syndrome MIM# 119300)
- IRS1 (insulin receptor substrate 1): red, (monoallelic; Diabetes mellitus, noninsulin dependent)
- ISCU: red, (monoallelic; Myopathy with defiency of succinate dehydrogenase)
- ISL1: red, (monoallelic; Diabetes, type 2)
- ITGA3: green, (biallelic; Interstitial lung disease, nephrotic syndrome, and epidermolysis bullosa, congenital)
- ITGA6: red, (biallelic; Epidermolysis bullosa, junctional, with pyloric stenosis)
- ITGA7 (integrin subunit alpha 7): red, (biallelic; Congenital muscular dystrophy with integrin deficiency)
- ITGB4: green, (biallelic; Epidermolysis bullosa, junctional, with pyloric atresia)
- IVD: green, (biallelic; Isovaleric acidemia)
- IYD: green, (biallelic; Thyroid dyshormonogenesis 4, MIM# 274800) PMID:18434651 PMID:18765512
- JAG1: green, (monoallelic; Alagille syndrome)
- JAK3: green, (biallelic; SCID, autosomal recessive, T-negative/B-positive type)
- JPH2: red, (monoallelic; Cardiomyopathy, hypertrophic)
- JUP: amber, (biallelic; Naxos disease; Arrhythmogenic right ventricular dysplasia 12)
- KANSL1 (KAT8 regulatory NSL complex subunit 1): green, (monoallelic; Koolen-De Vries syndrome)
- KARS1: green, (biallelic; deafness with progressive leukodystrophy) PMID:30737337 PMID:31116475
- KAT6B: green, (monoallelic; SBBYSS syndrome MIM #603736; Genitopatellar syndrome MIM #606170)
- KBTBD13: green, (monoallelic; Nemaline myopathy)
- KCNA1 (potassium voltage-gated channel subfamily A member 1): green, (monoallelic; Episodic ataxia type 1)
- KCNA5: amber, (monoallelic; Atrial fibrillation)
- KCND3: red, (monoallelic; Brugada syndrome)
- KCNE1: amber, (monoallelic; Jervell and Lange-Nielsen syndrome; Long QT syndrome-5)
- KCNE2: amber, (monoallelic; Long QT syndrome-6)
- KCNE3: red, (monoallelic; Brugada syndrome)
- KCNE5: red, (monoallelic; Atrial fibrillation)
- KCNH2 (potassium voltage-gated channel subfamily H member 2): amber, (monoallelic; Long QT syndrome-2)
- KCNJ1: green, (biallelic; Bartter syndrome)
- KCNJ11: green, (biallelic; Hyperinsulinemic hypoglycemia, familial)
- KCNJ18: red, (monoallelic; Hypokalaemic periodic paralysis)
- KCNJ2: green, (monoallelic; Andersen cardiodysrhythmic periodic paralysis)
- KCNJ5: red, (monoallelic; Long QT syndrome)

Parent terms: is a Screening
